Organism: Homo sapiens
Source: KEA3, STRING library
Content: functional partners from STRING

Associated proteins (233):
GAMT, SOX2, KIF19, NEK4, NANOS2, BTRC, TDRD5, XAGE1B, DAPP1, CEP55, MEIOB, SOHLH1, KIF20B, SPATA22, RNF17, UTF1, DMC1, SRPRB, SYCP3, ERAS, FMNL2, FUT4, PRDM14, NASP, GFRA1,
MTMR4, KCNG2, WNK3, BCL6B, SMARCAD1, ERCC6L, PIWIL1, NEK10, KCNJ16, TSSK6, CENPU, RBM44, NFX1, NEURL2, ZNF534, MAST2, MON2, MAGEA12, TEX11, PLK1, SNAP91, ACRV1, EVPL, CLPTM1L, SCYL1,
MAN1C1, MOV10L1, ZNF98, TENT5D, TMPRSS6, ATF7IP, KCNH6, SPAG6, TXNDC9, FHL5, MAGED1, SRPK3, SPIN3, DCTN5, SUCLG2, KIF22, PCNX1, YBX2, CFAP221, BAK1, AFF4, CYBRD1, EIF2S2, AKAP3, CLPTM1,
TMEM39B, TUBD1, CENPE, DMRT3, KIF27, TEX101, C14orf93, DOC2B, SBK2, TSPAN9, CAMK4, SOX30, PITX1, CENPI, DNMT3L, DPRX, MAGEA4, TAF4B, IGDCC3, XRCC2, TSG101, RFWD3, RGS22, RAD51C, MAEL,
STK31, NXT2, TAF4, PUM2, DDX43, NOBOX, GNPAT, HFE, PKDCC, KIT, PMF1-BGLAP, ANKRD6, DPPA3, TRIM37, LYZL1, TERT, GH2, DPPA5, BMP4, UCK2, ZW10, TKTL1, SPAG16, TSSK1B, REC8,
SYCE2, SYCP1, RESF1, PMF1, UPK1B, PPM1E, GUCY2F, KIF20A, HJV, PDCL2, VCX3A, TRIM36, TERB2, KIF18A, NEK5, CNTLN, SBK3, ZP3, LYZL2, LOXHD1, EHD4, XAGE5, DMRT1, VSIG4, MAGEB3,
TDRD6, CDK1, DDX4, MRPS30, TSPAN8, ZBTB16, KITLG, KIF18B, POMK, ADGRG2, MSH5, PAGE5, CAMKV, FIGLA, MOV10, ART3, SPO11, INHBB, SPC24, SKA2, REST, TDRD1, RACGAP1, SEPTIN4, MAD1L1,
LUZP4, YPEL2, USP26, ADGRE3, FADS2, TBX4, NEK8, FBXW11, MSRB3, WDR64, RFX2, EPB41L4A, CALHM2, XAGE1A, BMP8B, SYCP2, NXT1, CCDC42, TBCK, KIF23, SMC6, KIF7, PRSS55, TFR2, STRA8,
TLK2, CCDC73, SPRY4, DSPP, TBC1D31, KASH5, VRTN, DLEU7, DAZL, TEX15, ANKRD45, DNAH6, CHMP4C, SOX5, SPEF2, BAG5, AKAP4, POU5F1, ODF1, KIF6, PAFAH1B1, STAG3, HEG1, SIK3, SOX3,
CATSPER1, SPMIP9, SOHLH2, SPEM1, PIWIL2, HIPK4, SPATA19, LHX1

Kinase: TEX14 (testis expressed 14, intercellular bridge forming factor)
